# Basal epithelia, urethra female

Organism: Homo sapiens
Source: Human Reference Atlas ASCT+B tables
Organ: urethra female
References: DOI: 10.1002/path.5751

Gene markers (3):
- S100A2 (S100 calcium binding protein A2)
- KRT5 (keratin 5)
- G0S2 (G0/G1 switch 2)

Located in: epithelium of female prostatic urethra
